LMO7
Homo sapiens, Harmonizome dataset Pathway Commons Protein-Protein Interactions

LIM domain 7. This gene encodes a protein containing a calponin homology (CH) domain, a PDZ domain, and a LIM domain, and may be involved in protein-protein interactions. Several alternatively spliced transcript variants encoding different isoforms have been found for this gene, however, the full-length nature of some variants is not known. [provided by RefSeq, Jan 2009] (NCBI Entrez Gene Database, 4008)

Link: http://www.ncbi.nlm.nih.gov/gene/4008
Set type: interacting protein
Association: protein-protein associations from low-throughput or high-throughput protein-protein interaction data
Measurement: association by data aggregation

Genes (1267):
CNN2, ACTC1, HDAC2, DMAP1, IPO9, SQOR, TAP2, ANAPC2, RAB11FIP1, PLEKHA7, UBE2N, NAV1, EFTUD2, SREK1, FHOD1, SCFD2, HDAC7, FSCN1, PPFIBP1, AP1G1, NCKIPSD, PLEKHA2, DNMBP, CLINT1, CBR1,
UNC45A, GAA, SEC31A, MYBBP1A, NAV2, SKP1, RABL3, DUT, RAB3GAP1, AFDN, LUZP1, CDC42EP1, NBN, LENG9, PIK3C2B, MSH6, RCOR3, VTA1, CHMP1A, ATP6V1B2, KIAA0930, NSMCE3, KIAA1671, SMCHD1, TBC1D4,
SACK1B, PFKP, HSP90AA1, UCHL3, NCAPD2, CENPA, GARRE1, RALA, TSG101, DBN1, EIF4E2, STX5, TPD52L1, WDR18, ERCC1, CFL2, COPG1, KIF11, ARGLU1, CCM2L, ZWINT, AP2S1, AFG2A, MAP2K7, GRWD1,
ADAM10, SYMPK, ARHGAP35, TAP1, IMPDH2, UBL4A, RPA2, DDX47, CTNNA1, VIM, RNF2, CYFIP2, CCT2, BIN1, MELK, MAX, PCBP2, GSTM1, THEM6, CCDC50, NLRX1, RAB10, PPP3CA, GLYR1, LAMP1,
ORC3, AP1M2, PRMT5, PABPC1, MIPEP, USP8, SHB, PLS3, VPS4B, PIK3R1, EIF2B2, SYNPO, UBN1, ATXN2L, PFKM, EIF2B5, DGKQ, ACTR2, PIK3C2A, PTPN11, DNAJA1, PICALM, AP2A1, RAB13, HCLS1,
LGMN, CACYBP, CSNK2A2, ANLN, GOPC, DIDO1, NIBAN2, VPS16, SMC1A, TUBA1B, ELOC, VPS33A, KIF4A, MYH9, CHD1L, TUBB3, CNOT12, ZFYVE1, CDC5L, SCAMP2, CHD4, RPLP2, STXBP3, E2F4, KIF23,
BUB1, ERAL1, CDK4, MDN1, IKZF2, MSH2, SSUH2, RINT1, TUBA4A, KRT8, UBC, HNRNPH2, SYNE2, COPB2, AURKB, ERLIN2, SCYL2, DDX41, STAMBPL1, MTMR12, TXLNA, ANXA3, NF1, VAC14, CPSF3,
TJP1, VASP, TUBGCP3, ACOT11, PPM1H, FOXO3, SEC22B, NELFB, ARAF, LRPPRC, GNA11, RAP2B, ORC2, GAPDH, BLTP3B, COG4, SUMO1, GPS2, ATAD3A, SH3RF3, DDX39A, U2AF2, KIF5B, ANAPC1, ANXA6,
MYO1A, SART1, RPL12, EMD, NUP155, HJURP, SMU1, ABCF3, SMAD4, THAP1, PKM, U2AF1, CHEK1, ECSIT, PTK2, SRP72, ITPR3, NUF2, STARD10, BRAF, RXRB, PRP4K, TUT4, SAMD4B, SORBS2,
SVIL, LIMA1, YEATS4, DENND4C, PARP8, RPL27, GULP1, EIF2B1, ERLIN1, SRP14, AP3D1, ANXA1, TRMT1L, HBS1L, BRD8, SLC30A9, UHRF1, EPPK1, RAB17, MAP2K4, TPM2, RFC2, SHMT2, PSEN1, RNF17,
POLR1C, RAN, BRD4, RBM39, DSP, TM9SF1, VPS26A, RTN3, SNRNP40, HUWE1, PLEKHA5, HIP1R, KRT18, SNRPE, PITPNA, WASF2, RPL18A, SLC25A6, FAM53C, STAT1, PSMD13, RPA3, SCARB2, VPS28, H2AC19,
PSMD2, TOM1, GRB2, HSPA2, IQCE, CCT4, ATP6V1E1, CPNE1, SFN, DYNC1LI1, MAPK7, VAMP7, USP39, MAPKAPK3, BCAP31, HNRNPM, SF3B1, RPS3A, PPP2R5D, WNK1, PITPNB, OXSR1, RBBP7, VPS35, GBF1,
TRIM28, HNRNPA2B1, UBE2S, CHERP, RRAS2, BCAS2, RAC1, GSTM3, U2SURP, RAB33B, CDC20, RPS6KA4, SMARCAD1, NAT10, RAPGEF6, RAB18, RAB21, ZNF638, PTBP1, MAP3K2, FEN1, ZWILCH, ETV6, POLD1, CORO1C,
MED12L, ELAVL1, ASAH1, SEC61B, PTBP3, REEP1, PDCD4, STX17, ILF2, SNX1, EDC3, RBM17, TLN2, RAD50, ZBTB7C, RAB6A, LARP1, RAD18, RFX1, LRRC40, MAPK8IP3, GMFB, NUDT21, JAK1, RCN2,
LMNA, MARK1, RANBP17, RIN3, AP2B1, MLH3, PDZD11, CAPZB, KIF1B, SLC25A4, MAST3, PARP1, PTBP2, RPS16, RPL31, PCMT1, ARSB, CHMP5, ATP6V1G1, TAOK2, MAGEE2, TRIM21, PSMC5, SCO2, STK3,
ARPC1A, SNX14, EXOC5, PHB1, RCOR1, SDF4, SNX13, XPO1, VIPAS39, NRG1, RPL24, ARCN1, SPATA31E1, RANBP2, SRGAP2, RNF32-DT, ARHGEF2, PLA2G4B, PLEKHF2, MYL6, CRTC3, EEF2, EIF4A2, UBE2M, CNOT1,
PHB2, PRDX1, RPS9, TNPO1, COPA, SIPA1L3, PRPF3, CBL, IPO5, MYO3B, EIF3I, CDK9, PPP1CA, CLTC, RPL4, SNRNP70, DDX39B, KLC2, DUSP3, CASK, RPL30, TFRC, SRP54, ARL8A, SNPH,
CDKN2AIP, UGDH, SHC1, IST1, SEPTIN11, XPO7, RPS6KA5, HOOK1, UPF2, ARPC3, PRPF19, PI4KB, PPIA, SP1, MRE11, INTS8, CNOT10, FLNA, SMARCA5, PRKAR2A, SMARCB1, HADHB, CTNND1, EHMT1, FAF1,
RPS20, TRIP13, GIGYF1, THRAP3, ITPK1, YWHAH, ECT2, XPOT, MAP2K3, RANGAP1, DCAF7, KPNA2, EIF2S3, MTOR, CFTR, PDLIM7, CALM1, RAB11FIP5, COMMD3, SEPTIN9, RASSF8, RHOA, GNAI1, RPL26, RSF1,
SEC23A, MYH14, HCFC1, GPRC5A, RPS11, SH3RF1, KRT17, GSN, CAPG, BAD, AIDA, DTYMK, RBBP4, CAPZA1, BAZ1B, ARHGEF1, SPTBN1, CAVIN3, DEPDC7, EXOC6, SMAD2, CHD8, PAK4, BID, ERCC6L,
SCIN, EPB41L2, SNX3, RABAC1, CALR, STK24, IPCEF1, TUBGCP2, GNB3, NCOR1, RPL36, PUM1, KPNB1, PTPN13, RPL35A, IK, PRCC, ABLIM3, VAMP3, MAD2L1, RPS14, CDC42, RAB9A, PIN1, RAB8A,
UBA52, ADRM1, HTT, KIF1C, DNAJA2, VPS36, RPS26, ANXA9, WDR1, NUP93, CDC25C, SCFD1, COPS5, TRAP1, ATP5F1A, ARFIP1, MAD1L1, EPB41L3, HGS, ZC3HC1, MAST2, LRP10, EXOC2, FRMPD3, SCRIB,
EIF2B4, DYNC1H1, KANSL1, RPL23A, VPS25, PRPF8, TUBB4B, STOML2, RAF1, CD59, ROBO2, SMARCE1, SMC3, DST, CEP170B, XDH, IQGAP2, SUGT1, PAWR, KIF1A, FLOT1, DDX19A, SH3PXD2A, RBBP5, OSBP,
EHD1, H4C6, GEMIN6, PPP2R1A, MICALL2, STX12, RNF130, SFPQ, ABCF1, RFX5, CTTN, RACGAP1, BCAR1, PSMD1, FLNB, CSE1L, SEPTIN10, MYO1C, EIF2D, YLPM1, ROCK2, PRKCI, IL4R, RHOT2, ADNP,
SMARCD1, HDLBP, RUVBL1, RHOT1, TBC1D22A, TPM1, ZCCHC8, PPP6R3, S100A6, RPA1, CEP250, TLN1, MED4, CDK18, RALY, PRPF6, GIGYF2, HNRNPA1, EXO1, EIF4A1, SACM1L, SRP9, PKN2, TXLNG, MAP2K1,
SOS1, LIN7C, VAV3, STAB1, NHERF2, R3HDM2, STAM, SF3A3, ARHGEF10L, MYO6, RPS18, TTN, SLC25A3, ARL1, CNOT3, COG3, UMPS, PLK1, URGCP, MCM2, DDX19B, HSPA9, TCP1, SNHG32, PSMC3,
PLEK2, PPP1R12A, ATAD3B, DCTN2, SPECC1, SNX5, ATP6V1H, TMOD3, AGAP3, BET1, VPS37B, VTI1A, GDI2, DDX6, ABCA1, XYLT1, USP54, PPP2CA, TBC1D22B, CTNNB1, DHX9, RPS3, ANXA5, MYO1B, ABLIM1,
SERPINH1, USO1, NUP107, HNRNPF, PLA2G4A, SPECC1L, PDS5B, MFGE8, ARHGAP8, EWSR1, RCC2, ATG7, UBA5, CENPV, STX16, MATR3, CKAP5, SRP68, RBM4, YWHAQ, DMTN, RFC3, HNRNPR, USE1, PPP4R3A,
HELLS, PDCD6, HDAC4, EIF5B, INTS3, TRAPPC4, CAPRIN1, AKT1S1, TUFM, RMND1, VAV2, FGD4, MYL12A, EIF4A3, DGKK, HNRNPU, BLOC1S6, MYO18A, HSPA1L, LIMS1, TARDBP, MARK3, RBMX, SF3B2, SPEG,
MAPK14, MTA3, RAI14, MED16, DDX3X, COPE, H2BC9, CDC16, CCT8, SHROOM2, CADPS2, USP10, RPLP0, LRRFIP2, UACA, PELO, PPM1D, HDAC1, GNAS, GNB1, MYOF, SLC25A33, RICTOR, VPS29, RBX1,
TANC2, SEPTIN2, RAVER1, EXOC3, ARL2, NEXN, SNRPD3, SNX4, SF3B3, EXOC4, SNRNP200, CSNK1A1, CDC23, EPS8L3, ARAP1, RPS8, STAG2, ENAH, STX18, MYC, FERMT1, YWHAB, YWHAG, GOLPH3, GOSR2,
NACC1, RPL27A, ACTN1, SETX, TNFAIP2, RTCB, WDR33, HIRA, SCP2, UBAC2, GAPVD1, RPL23, PLIN3, SNAPC4, RAB11FIP2, RIF1, VPS18, CCT7, LAS1L, PFKFB2, ERGIC3, LSR, SNX12, DRG1, ASPSCR1,
CDK16, RPS13, PSMD12, FUS, STEAP3, MYO7B, SFI1, ELP1, TUBB, CLASP2, MVP, MYH10, SAR1A, NHERF1, TBL1XR1, GSTP1, TEC, TSC2, STAT3, PPP1R9B, MTREX, SRSF10, IRS4, CHMP2A, RHEB,
CLTA, HSP90B1, PPP1CB, IQGAP1, CLASP1, BUB1B, CCT3, NONO, BAZ1A, TP53BP2, CSPP1, HSPD1, STX3, DYNLL1, TBC1D1, MAPRE1, CCT6A, UBB, SF3A1, DCTN3, SMC4, CORO1B, MAP2K2, TTC28, HTRA1,
SRSF7, ACTG1, ILKAP, ETF1, DDX17, XPO5, EHD4, EIF4G2, PLS1, KIF20B, NRAS, GTPBP1, EGFR, RASL11A, NPM1, CEP170, DYNC1LI2, LRCH4, PCBP1, TRRAP, SHKBP1, PDS5A, PLEC, DIAPH1, SDK1,
DYNC1I2, RPS6KB2, RPL21, PRKDC, H3C2, VAMP8, PTPN1, HNRNPH1, ACAP2, SF3A2, MTA2, KLC1, SNRPA, PCNT, SORBS1, CBLB, ARPC2, RAB5A, DOCK11, EPS8, YWHAE, PARD3, NCAPH, DAPK3, AP2M1,
CNMD, XRCC5, PTPN14, MAPK8, SAFB2, RABL6, OSBPL3, ATP6V1A, HLTF, TSC1, KRT7, ATP6V1C1, PPP1R7, EEF1G, SEC31B, HNRNPK, ZFPL1, PABIR2, UCHL5, PSMD11, BLOC1S5, CHMP1B, TAGLN2, BRD2, SEL1L,
HLA-C, XPO4, DOCK8, EIF3G, ANXA7, CPSF7, HSPA7, SFT2D3, PPP5C, KIF25, REEP4, TRIM24, PSMC4, AMPD2, DNM1L, ASPM, EXOC7, CDIPT, PSMC6, USP9X, PLEKHH1, ARPC5, UNC93B1, TJP2, PDZD2,
CCT5, RALB, CAMK2D, KLC4, SMC2, DLST, STX4, DOCK7, MAPK1, PRKAB1, ULK3, NUCLEOLIN, TRUB1, AMOTL2, VAPB, TIAL1, TAF15, GATAD2A, TRIP11, ATG5, CDC27, GNAI2, CAVIN1, ARF1, FANCI,
SYK, BCAP29, R3HDM1, GRIP1, RPL3, HSPA8, KIF21A, GNAI3, DLD, TRIM32, SRSF4, ANXA4, SEH1L, WASHC2A, MPRIP, ACTB, CCDC6, DOCK5, PSTPIP2, BCLAF1, GSK3B, NAPG, PHGDH, SRSF1, PTP4A1,
TNFAIP8, RSU1, RIMS2, BUB3, INTS6, SEPTIN14, AGK, RPS23, TUBGCP4, VPS4A, PRAF2, NRXN3, SNRPD1, POLR3D, CFL1, SIN3A, TRAPPC3, SYNJ2BP, BZW1, BCCIP, NUDC, GRIPAP1, CAB39, CPNE3, MAP7,
NRBP1, TMPO, RANBP1, ACTR3, CCND1, ILF3, FASN, ANKRD11, AP1B1, GOLIM4, GTF2I, TPR, XRCC6, ELF2, STAG1, EIF2B3, TUBA1C, ANXA2, PPM1A, HSP90AB1, CDK5, TUBG1, RPS5, MARK2, HSPA5,
ARL6IP1, KDM1A, LUC7L2, PSMC2, LGR5, RPS25, RASAL2, WRNIP1, LRWD1, RFC4, CDK1, TMED10, MAPK3, KHDRBS1, HNRNPC, CRTC2, INTS1, IQGAP3, STARD5, CWC15, SWAP70, CARD10, ERBIN, SCAF8, RAB19,
ATP6V0C, BRD7, SMARCC1, TAF5L, EXOSC10, ANAPC7, CDC73, TWF1, POLR3E, GMPS, HSPA12A, RALGPS2, TPX2, GOLGB1, SEC61A1, KIF2A, GCN1, SNX2, SEPTIN8, USP24, HAUS7, COPG2, ARPC4, DENND4A, GSDME,
NDC80, EPHA2, DENND1A, NUP50, RIMS1, RUVBL2, RPL10, HIC2, MED12, COPB1, WASL, IPO7, SUPT16H, C1QBP, CNPY3, CHP1, ATP6V1C2, HDAC5, CRTC1, RAB7A, SIGMAR1, CGN, CISD2, ZFP36L2, USH1C,
SENP3, ACTL6A, RAB11B, PLRG1, COPZ1, KIFC1, ZW10, YWHAZ, MPP2, CANX, ACTN4, NELFA, RAB23, FANCD2, NADK, TIAM1, RBM7, RTKN, PGAM5, ATP6V1D, AKAP8, XRN2, RPL13, ABR, RAB2A,
CHD3, PSMD3, KLC3, PHLDB2, PDCD6IP, RPL7, PARVA, RPS15A, SGK3, RAB5C, KNDC1, MDM2, GTF3C5, HSPA1B, RAPGEF4, SNAP23, IRS2, NSUN5, BAIAP2, ERGIC1, PPFIA1, ATM, DDX5, PRKAG1, RFC5,
FLII, PLEKHG3, NSF, SSBP1, RAP1GDS1, CDC42BPB, SNW1, EXOC1, ACTR1A, RACK1, KNL1, SHROOM3, SAMD4A, SUMO2, OSBPL10, AHNAK, VPS33B, NIPBL, LRRC1, PNN, ANXA11, SPTAN1, RAB35, SNRPD2, HSPA6,
PSMC1, NCKAP1, SNRPA1, NFKB2, RPS28, RAB43, TPM3, RBM45, SEC24C, EXOC8, EDC4, SCAMP3, RPL18, ATP6V0D1, FMNL1, CSTF3, CYLD, RPL22, RAB14, GEMIN4, GTF3C2, KSR1, HSPB1, CUL1, STXBP2,
ARID1A, MYO15B, PRKCD, DOCK1, UPF1, SPEN, CPSF2, FNBP1L, VPS51, RAB1A, MACF1, DDB1, KIF2C, ELMO3, DOCK6, SMN2, SMARCC2, EEF1A1, CCNB1, BTAF1, MOSPD2, RABEP1, CAMKK1, NCAPG, TBC1D5,
ARF4, CDK17, VAPA, EPS8L2, DNM2, SNF8, GOSR1, SRRM1, PKP2, EIF3B, DDX42, PARVB, ACTG2, RAP1A, RAB5B, SEPTIN7, SCAMP1
